actin-based cell projection
Macaca mulatta, Gene Ontology annotations

A cell projection supported by an assembly of actin filaments, and which lacks microtubules.

Identifier: GO:0098858
Parent terms: is a plasma membrane bounded cell projection; part of actin cytoskeleton
Child terms with annotated genes: podosome (34); microvillus (70); filopodium (85); stereocilium (46)
Aspect: cellular component
Evidence codes: IBA biological aspect of ancestor; IEA electronic annotation

Genes annotated directly (3):
- RIPOR2 (RHO family interacting cell polarization regulator 2): located in, IEA
- ESPN (espin): located in, IEA
- MORN4 (MORN repeat containing 4): located in, IEA

Genes annotated directly: is active in, IBA (4):
- ABI1 (abl interactor 1)
- ABI2 (abl interactor 2)
- ABI3 (ABI family member 3)
- MYO15A (myosin XVA)

Further genes annotated to more specific terms (194):
A0A5F7ZFZ2, A0A5F7ZUN3, ABITRAM, ACP3, ACTA2, ACTC1, ACTG2, ACTN2, ADAM8, ADGRA2, ADGRV1, AFAP1L1, AMOTL2, ANGPT1, ANKS4B, ANTXR1, AP2A1, ARAP1, ARF6, ARHGEF2, ASAP1, ATP6V1B1, ATP6V1B2, ATP8B1, BAIAP2,
BBS2, BIN2, CALML4, CBLIF, CD2AP, CD302, CD44, CDC14A, CDC42, CDHR2, CDHR5, CDK5, CEACAM16, CIB1, CIB2, CLCA1, CLIC4, CLN6, CLRN1, CRB1, CTNNB1, CTTN, CUBN, CXADR, DAG1,
DBNL, DCXR, DMD, DNALI1, DNM2, DNM3, DOCK5, DYNC1H1, DYNC2I2, ENAH, ENPP7, EPHB1, EPS8, EPS8L2, ERMN, ESPNL, EXOC4, EZR, FARP1, FCHSD2, FERMT3, FLII, FMR1, FOXA1, FSCN1,
FSCN2, FSCN3, FZD3, FZD9, GAP43, GPM6A, GRXCR1, HNRNPK, HOMER2, HYAL2, ICAM2, IFT20, IGF2BP1, INPPL1, IQGAP2, ITGA3, ITGAV, ITGB1, ITGB3, JAM3, KIF9, KITLG, LCP1, LHFPL5, LOC695267,
LOXHD1, LPXN, LRRK2, LY75, MPP1, MSN, MTM1, MYO10, MYO1A, MYO1B, MYO1C, MYO1D, MYO1E, MYO1F, MYO1G, MYO1H, MYO3A, MYO3B, MYO5A, MYO6, MYO7A, MYO7B, NF2, NGDN, NHERF1,
OSBPL3, PAFAH1B1, PALLD, PALM, PCDH15, PDGFA, PDGFRA, PDPN, PHLDB2, PJVK, PKHD1L1, PLEC, PLS1, PODXL, PPP1R9A, PPP1R9B, PROM1, PROM2, PTPN12, PTPRH, PTPRQ, RAPGEF3, RDX, SAMD14, SCIMP,
SCIN, SH3GL1, SH3PXD2A, SH3PXD2B, SHTN1, SLC27A4, SLC38A4, SLC6A6, SLC7A11, SLC7A5, SLC7A8, SPATA13, SRC, STARD10, STRC, STX4, SYNE2, TBC1D10C, TEK, TENM2, TGFB1, TLR9, TM4SF19, TMC1, TMC2,
TPRN, TRIOBP, TSPEAR, TTYH1, TUBB3, TWF1, UBE2D4, UBE2K, UNC5C, USH1C, USH2A, UTRN, VASP, VCAM1, VCL, VIL1, WDR1, WHRN, WWOX
